Organism: Homo sapiens
Source: miEAA, GO Annotations indirect mature

microRNAs (296):
hsa-miR-1-3p, hsa-miR-103a-3p, hsa-miR-106a-5p, hsa-miR-106b-5p, hsa-miR-107, hsa-miR-1199-5p, hsa-miR-1202, hsa-miR-1203, hsa-miR-1207-5p, hsa-miR-122-3p, hsa-miR-1224-5p, hsa-miR-1227-3p, hsa-miR-1229-3p, hsa-miR-1237-5p, hsa-miR-124-3p, hsa-miR-1247-3p, hsa-miR-1255a, hsa-miR-1255b-5p, hsa-miR-125a-3p, hsa-miR-1267, hsa-miR-1285-5p, hsa-miR-129-5p, hsa-miR-1293, hsa-miR-1295b-3p, hsa-miR-1303,
hsa-miR-1304-3p, hsa-miR-1306-5p, hsa-miR-1321, hsa-miR-135a-5p, hsa-miR-135b-5p, hsa-miR-139-3p, hsa-miR-140-5p, hsa-miR-150-5p, hsa-miR-155-5p, hsa-miR-15a-5p, hsa-miR-15b-5p, hsa-miR-16-5p, hsa-miR-17-5p, hsa-miR-1827, hsa-miR-186-3p, hsa-miR-186-5p, hsa-miR-188-5p, hsa-miR-18a-3p, hsa-miR-1910-3p, hsa-miR-1913, hsa-miR-1914-5p, hsa-miR-193a-3p, hsa-miR-193b-3p, hsa-miR-193b-5p, hsa-miR-195-5p,
hsa-miR-197-3p, hsa-miR-1976, hsa-miR-203b-5p, hsa-miR-204-5p, hsa-miR-20a-5p, hsa-miR-20b-5p, hsa-miR-21-5p, hsa-miR-211-5p, hsa-miR-219b-3p, hsa-miR-22-3p, hsa-miR-222-3p, hsa-miR-2277-5p, hsa-miR-2467-3p, hsa-miR-2681-5p, hsa-miR-2682-5p, hsa-miR-26a-1-3p, hsa-miR-26a-2-3p, hsa-miR-26b-5p, hsa-miR-302a-3p, hsa-miR-302b-3p, hsa-miR-302c-3p, hsa-miR-302d-3p, hsa-miR-302e, hsa-miR-302f, hsa-miR-3064-3p,
hsa-miR-30b-5p, hsa-miR-3121-3p, hsa-miR-3148, hsa-miR-3150b-3p, hsa-miR-3174, hsa-miR-3184-5p, hsa-miR-3187-3p, hsa-miR-3190-5p, hsa-miR-323a-5p, hsa-miR-324-3p, hsa-miR-324-5p, hsa-miR-34a-5p, hsa-miR-34b-3p, hsa-miR-34b-5p, hsa-miR-3612, hsa-miR-3613-3p, hsa-miR-3614-5p, hsa-miR-3622a-5p, hsa-miR-363-5p, hsa-miR-3663-5p, hsa-miR-367-5p, hsa-miR-3672, hsa-miR-3686, hsa-miR-3689d, hsa-miR-370-3p,
hsa-miR-372-3p, hsa-miR-373-3p, hsa-miR-374a-5p, hsa-miR-377-5p, hsa-miR-378a-5p, hsa-miR-3918, hsa-miR-3925-3p, hsa-miR-3926, hsa-miR-3928-3p, hsa-miR-3972, hsa-miR-411-5p, hsa-miR-423-3p, hsa-miR-423-5p, hsa-miR-424-5p, hsa-miR-4252, hsa-miR-4257, hsa-miR-4269, hsa-miR-4270, hsa-miR-4275, hsa-miR-4279, hsa-miR-4423-3p, hsa-miR-4423-5p, hsa-miR-4435, hsa-miR-4436b-3p, hsa-miR-4438,
hsa-miR-4441, hsa-miR-4445-5p, hsa-miR-4460, hsa-miR-4483, hsa-miR-4488, hsa-miR-449c-5p, hsa-miR-452-3p, hsa-miR-4524a-3p, hsa-miR-455-3p, hsa-miR-4632-5p, hsa-miR-4642, hsa-miR-4649-5p, hsa-miR-4668-3p, hsa-miR-4668-5p, hsa-miR-4681, hsa-miR-4688, hsa-miR-4695-5p, hsa-miR-4697-5p, hsa-miR-4698, hsa-miR-4701-5p, hsa-miR-4707-3p, hsa-miR-4714-3p, hsa-miR-4722-3p, hsa-miR-4729, hsa-miR-4731-5p,
hsa-miR-4739, hsa-miR-4740-3p, hsa-miR-4755-3p, hsa-miR-4756-5p, hsa-miR-4762-5p, hsa-miR-4763-3p, hsa-miR-4764-3p, hsa-miR-4784, hsa-miR-4785, hsa-miR-4793-5p, hsa-miR-4797-5p, hsa-miR-483-5p, hsa-miR-484, hsa-miR-486-3p, hsa-miR-492, hsa-miR-495-3p, hsa-miR-497-5p, hsa-miR-498-5p, hsa-miR-5006-5p, hsa-miR-5007-5p, hsa-miR-5087, hsa-miR-5089-5p, hsa-miR-5090, hsa-miR-512-3p, hsa-miR-515-5p,
hsa-miR-5186, hsa-miR-5197-5p, hsa-miR-519a-3p, hsa-miR-519b-3p, hsa-miR-519c-3p, hsa-miR-519d-3p, hsa-miR-519e-5p, hsa-miR-520a-3p, hsa-miR-520b-3p, hsa-miR-520c-3p, hsa-miR-520d-3p, hsa-miR-520e-3p, hsa-miR-520g-3p, hsa-miR-520h, hsa-miR-526b-3p, hsa-miR-548ae-3p, hsa-miR-548ah-3p, hsa-miR-548aj-3p, hsa-miR-548am-3p, hsa-miR-548aq-3p, hsa-miR-548e-5p, hsa-miR-548j-3p, hsa-miR-548s, hsa-miR-548x-3p, hsa-miR-550b-2-5p,
hsa-miR-5582-3p, hsa-miR-5582-5p, hsa-miR-5589-5p, hsa-miR-5688, hsa-miR-5696, hsa-miR-570-3p, hsa-miR-588, hsa-miR-593-3p, hsa-miR-605-5p, hsa-miR-6086, hsa-miR-6131, hsa-miR-6132, hsa-miR-6134, hsa-miR-615-3p, hsa-miR-619-5p, hsa-miR-627-3p, hsa-miR-629-3p, hsa-miR-6499-3p, hsa-miR-650, hsa-miR-6500-3p, hsa-miR-6501-5p, hsa-miR-6504-3p, hsa-miR-6506-5p, hsa-miR-6511a-5p, hsa-miR-6516-5p,
hsa-miR-664a-3p, hsa-miR-665, hsa-miR-6715b-5p, hsa-miR-6718-5p, hsa-miR-6721-5p, hsa-miR-6727-3p, hsa-miR-6729-5p, hsa-miR-6731-3p, hsa-miR-6735-5p, hsa-miR-6743-5p, hsa-miR-6745, hsa-miR-6747-3p, hsa-miR-6748-5p, hsa-miR-6750-3p, hsa-miR-6751-3p, hsa-miR-6754-5p, hsa-miR-6756-5p, hsa-miR-6762-5p, hsa-miR-6766-5p, hsa-miR-6769a-5p, hsa-miR-6769b-5p, hsa-miR-6775-5p, hsa-miR-6778-3p, hsa-miR-6780b-3p, hsa-miR-6790-3p,
hsa-miR-6800-5p, hsa-miR-6804-3p, hsa-miR-6805-5p, hsa-miR-6807-5p, hsa-miR-6808-5p, hsa-miR-6818-3p, hsa-miR-6821-3p, hsa-miR-6832-3p, hsa-miR-6832-5p, hsa-miR-6836-5p, hsa-miR-6838-5p, hsa-miR-6840-3p, hsa-miR-6843-3p, hsa-miR-6845-5p, hsa-miR-6848-3p, hsa-miR-6851-5p, hsa-miR-6864-3p, hsa-miR-6866-3p, hsa-miR-6870-3p, hsa-miR-6879-5p, hsa-miR-6880-5p, hsa-miR-6893-3p, hsa-miR-6893-5p, hsa-miR-6895-5p, hsa-miR-7-5p,
hsa-miR-708-3p, hsa-miR-7106-5p, hsa-miR-7151-3p, hsa-miR-7151-5p, hsa-miR-744-3p, hsa-miR-744-5p, hsa-miR-765, hsa-miR-766-3p, hsa-miR-766-5p, hsa-miR-7843-5p, hsa-miR-7847-3p, hsa-miR-7854-3p, hsa-miR-8055, hsa-miR-8063, hsa-miR-8068, hsa-miR-876-3p, hsa-miR-92a-3p, hsa-miR-93-3p, hsa-miR-93-5p, hsa-miR-935, hsa-miR-940

microRNA set: negative regulation of programmed cell death (GO:0043069)
